Organism: Homo sapiens
Source: Harmonizome dataset HMDB Metabolites of Enzymes
Set type: metabolite
Association: protein-metabolite associations by manual literature curation
Measurement: association by literature curation

Genes (34):
LPL, APOB, APOC3, LIPA, DGAT2, PLB1, CPT1B, CD36, DGAT1, CES1, LIPF, SLC27A1, LIPC, LIPE, APOA4, PNPLA4, APOA1, MOGAT1, CPT1A, PNLIP, LIPG, PNLIPRP2, CETP, APOE, CEL,
PNPLA3, MOGAT3, MOGAT2, PNLIPRP1, APOA5, MGLL, MTTP, CPT2, P4HB

Gene list: TG(18:1(9Z)/22:1(13Z)/20:3n6)
Link: http://www.hmdb.ca/metabolites/HMDB49969
